mitotic sister chromatid cohesion, centromeric
Macaca mulatta, Gene Ontology annotations

The cell cycle process in which centromeres of sister chromatids are joined during mitosis.

Identifier: GO:0071962
Synonyms: centromeric mitotic sister chromatin cohesion; mitotic sister chromatid cohesion at centromere; sister chromatid cohesion at centromere at mitosis
Parent terms: is a mitotic sister chromatid cohesion; is a centromeric sister chromatid cohesion
Aspect: biological process
Evidence codes: IBA biological aspect of ancestor; IEA electronic annotation

Genes annotated directly (4):
- NAA50 (N-alpha-acetyltransferase 50, NatE catalytic subunit): involved in, IEA
- SGO2 (shugoshin 2): involved in, IBA
- SGO1 (shugoshin 1): involved in, IBA; IEA
- BOD1 (biorientation of chromosomes in cell division 1): involved in, IEA
